microtubule nucleation by spindle pole body
Candida tropicalis MYA-3404, Gene Ontology annotations

The 'de novo' formation of a microtubule, mediated by the spindle pole body.

Identifier: GO:0051417
Synonyms: microtubule nucleation by SPB; SPB-mediated microtubule nucleation; spindle pole body-mediated microtubule nucleation
Parent terms: is a microtubule nucleation by microtubule organizing center
Aspect: biological process
Evidence codes: IEA electronic annotation

Genes annotated directly: acts upstream of or within, IEA (5):
CTRG_00669, CTRG_05105, CTRG_05899, SPC98, TUB4
